Organism: Homo sapiens
Source: Harmonizome dataset GO Biological Process Annotations 2025
Set type: biological process
Association: gene-biological process associations from curated gene annotations
Measurement: association by literature curation

Genes (13):
CSNK1D CTNNB1 FZD1 LMX1A LRP6 NR4A2 RYK WNT1 WNT2 WNT3 WNT3A WNT5A WNT9B

Set: midbrain dopaminergic neuron differentiation
Link: http://amigo.geneontology.org/amigo/term/GO:1904948
